# phospholipid biosynthetic process (GO:0008654)

Organism: Mus musculus
Source: miEAA, GO Annotations indirect mature

microRNAs (37):
mmu-miR-10a-5p, mmu-miR-10b-5p, mmu-miR-1195, mmu-miR-1199-5p, mmu-miR-124-3p, mmu-miR-126a-5p, mmu-miR-139-5p, mmu-miR-149-5p, mmu-miR-150-5p, mmu-miR-155-5p, mmu-miR-1896, mmu-miR-1897-3p, mmu-miR-190a-5p, mmu-miR-298-5p, mmu-miR-3082-5p, mmu-miR-3089-5p, mmu-miR-3090-3p, mmu-miR-3102-3p, mmu-miR-3105-3p, mmu-miR-3105-5p, mmu-miR-335-3p, mmu-miR-340-5p, mmu-miR-409-3p, mmu-miR-425-5p, mmu-miR-504-5p,
mmu-miR-5127, mmu-miR-5135, mmu-miR-532-3p, mmu-miR-665-3p, mmu-miR-684, mmu-miR-693-3p, mmu-miR-706, mmu-miR-709, mmu-miR-712-5p, mmu-miR-759, mmu-miR-804, mmu-miR-875-3p
